Organism: Xenopus tropicalis
Source: Alliance of Genome Resources disease annotations
Evidence codes: IEA electronic annotation

Associated genes (4):
- pomt2 (protein-O-mannosyltransferase 2): implicated via orthology, IEA based on tw (Dme)
- gmppb (GDP-mannose pyrophosphorylase B): implicated via orthology, IEA based on GMPPB (Hsa)
- dag1 (dystroglycan 1): implicated via orthology, IEA based on Dg (Dme)
- pomt1 (protein-O-mannosyltransferase 1): implicated via orthology, IEA based on pomt1 (Dre), rt (Dme)

Further genes annotated to more specific terms (12):
b3galnt2, b4gat1, crppa, dpm3, fkrp, fktn, inpp5k, large1, pomgnt1, pomgnt2, pomk, rxylt1

Disease: muscular dystrophy-dystroglycanopathy
A congenital muscular dystrophy characterized by muscular dystrophy resulting from defective glycosylation of dystroglycan.
Identifier: DOID:0112374
Synonyms: CMD due to dystroglycanopathy; congenital muscular dystrophy due to dystroglycanopathy; MDDG
Parent terms: is a congenital muscular dystrophy
Child terms with annotated genes: autosomal recessive limb-girdle muscular dystrophy type 2P (1); congenital muscular dystrophy-dystroglycanopathy type A (14); muscular dystrophy-dystroglycanopathy type B (11); muscular dystrophy-dystroglycanopathy type C12 (1); muscular dystrophy-dystroglycanopathy type C8 (1)
